# BL1014 (INTS3)

Organism: Homo sapiens
Source: Harmonizome dataset NURSA Protein Complexes
Set type: protein complex
Association: protein-protein complex associations by identification of protein in complex recovered using IP-MS
Measurement: protein complex by immuno-precipitation followed by mass spectrometry

Genes (225):
RPRD2, PCBP2, TRIM28, POLR2E, POLR1C, HSP90AA1, RPL29, GAPDH, NDRG1, SNRPG, PHGDH, RPS6, HSPA8, RPS4X, SEPTIN9, HSP90AB1, NUMA1, GATAD2B, PTBP1, NUCLEOLIN, EEF1A2, RPS18, RPL7A, RPLP2, HNRNPCL1,
ALDOA, TUBB3, HNRNPU, TENT2, RUVBL1, INIP, INTS13, RPL18, TUBAL3, RFC1, TUBA1A, TBL1XR1, SNRNP200, RPS27A, CRBN, INTS10, TUBB4B, ENO1, ACTC1, PPP2R1A, MAD1L1, INTS6L, RPL4, ARF4, NPM1,
LDHA, MATR3, EPRS1, INTS5, DNAJC12, POLR2G, INTS8, RPS2, POLR2B, PPP2R1B, JUP, FLNA, ZBTB5, SMC1A, H2AZ2, GATAD2A, CNN2, RFC3, RPLP0, TRIP13, DDX17, SMARCA5, EEF1D, HNRNPD, LCN1,
TXN, SFPQ, TUBA3E, SMC3, PCBP1, POLR2C, MTA2, LARS1, DSG1, PUF60, PRPF19, RPL23AP5, TMPO, MYH13, ROCK2, ZMYND8, EIF2S1, POLR2A, TOP2B, ANLN, RPL13, NABP1, DYNC1I2, HRNR, POLDIP3,
RIF1, COPZ1, UBA52, INTS9, TFG, RPL11, EEF1G, HSPA5, RPS15A, CLTC, SSBP3, CCT6A, TUBA1C, NABP2, ZNF687, MRE11, SSBP4, TOP2A, H1-2, HSPB1, TARDBP, PKM, RPS28, POLR2D, INTS1,
HSPA9, HCFC1, RPL23, EEF1A1, POLR2H, RPL22, PPP2CB, SEPTIN7, HDGF, C3, RPL6, TP53BP1, SP1, PRKDC, TRIM72, PFKP, EIF4G1, INTS7, GTF2I, SAR1B, PDS5A, MYH1, SF3A1, DCD, FEN1,
DDX5, HSPA1L, RFC4, BRD4, RPS25, INTS12, EXOSC6, TUBA3C, RPS14, RACGAP1, HLTF, INTS6, ACTL6A, RCN1, LMNA, HSPA6, HNRNPM, RPS23, INTS14, CLASP1, SMARCC2, DMAP1, TUBA4A, YWHAE, PRDX1,
SNRPA, RUVBL2, TUBB, SPATS2, RBM39, ZNF592, CAPRIN1, INTS3, INTS4, H4C15, VIM, INTS11, MDC1, DDX3X, PIK3AP1, PPIA, SET, DSP, NOLC1, RAB15, HNRNPK, ARHGEF18, PEBP1, SMC2, DDX52,
ANXA1, CCT4, RPS9, INTS15, H2AJ, RPLP1, GPN1, HSPA1B, RPL8, ACTB, GPI, RPS3, TUBB2A, SEC16A, POLR2J, LDB1, RPS3A, HDAC1, EXOSC9, XRCC6, CNOT1, NF2, MAGED2, INTS2, CCT2
